tRNA (guanine(46)-N7)-methyltransferase activity
Caenorhabditis elegans, Gene Ontology annotations

Catalysis of the reaction: guanosine46 in tRNA + S-adenosyl-L-methionine = N7-methylguanosine46 in tRNA + S-adenosyl-L-homocysteine.

Identifier: GO:0008176
Synonyms: tRNA (guanine(46)-N7-)-methyltransferase activity; tRNA (guanosine(46)-N(7))-methyltransferase activity; tRNA (guanosine(46)-N7)-methyltransferase activity; tRNA (guanosine(46)-N7-)-methyltransferase activity
Parent terms: is a tRNA (guanine) methyltransferase activity
Aspect: molecular function
Evidence codes: IBA biological aspect of ancestor; IEA electronic annotation; ISS sequence or structural similarity

Genes annotated directly (2):
- metl-1 (tRNA (guanine-N(7)-)-methyltransferase): enables, IEA; ISS; IBA
- C04F5.8 (tRNA (guanine(46)-N(7))-methyltransferase): enables, IEA

Complexes and other annotated entities (1):
- metl-1-wdr-4 tRNA (guanine-N(7)-)-methyltransferase: enables, ISS
